# H-1152

Organism: Homo sapiens
Source: Probes & Drugs

Targets (44):
- AKT1 (AKT serine/threonine kinase 1): biochemical pActivity 5.4
- AKT3 (AKT serine/threonine kinase 3): biochemical pActivity 5.5
- AURKA (aurora kinase A): biochemical pActivity 6.4
- AURKB (aurora kinase B): biochemical pActivity 7.4
- BRSK1 (BR serine/threonine kinase 1): biochemical pActivity 7.1
- CDK1 (cyclin dependent kinase 1): biochemical pActivity 5.5
- CDK2 (cyclin dependent kinase 2): biochemical pActivity 5.6
- CDK5 (cyclin dependent kinase 5): biochemical pActivity 5.6
- CHEK2 (checkpoint kinase 2): biochemical pActivity 6.0
- CLK2 (CDC like kinase 2): biochemical pActivity 5.6
- CLK4 (CDC like kinase 4): biochemical pActivity 6.0
- DCLK1 (doublecortin like kinase 1): biochemical pActivity 5.8
- EPHA2 (EPH receptor A2): biochemical pActivity 5.3
- FGFR1 (fibroblast growth factor receptor 1): biochemical pActivity 6.1
- FLT4 (fms related receptor tyrosine kinase 4): biochemical pActivity 5.7
- IRAK1 (interleukin 1 receptor associated kinase 1): biochemical pActivity 5.1
- KDR (kinase insert domain receptor): biochemical pActivity 5.7
- LCK (LCK proto-oncogene, Src family tyrosine kinase): biochemical pActivity 5.7
- LIMK1 (LIM domain kinase 1): biochemical pActivity 6.6
- MAP4K2 (mitogen-activated protein kinase kinase kinase kinase 2): biochemical pActivity 5.6
- MAP4K4 (mitogen-activated protein kinase kinase kinase kinase 4): biochemical pActivity 5.9
- MAP4K5 (mitogen-activated protein kinase kinase kinase kinase 5): biochemical pActivity 5.7
- MARK2 (microtubule affinity regulating kinase 2): biochemical pActivity 6.7
- MARK3 (microtubule affinity regulating kinase 3): biochemical pActivity 6.5
- MINK1 (misshapen like kinase 1): biochemical pActivity 5.2
- MKNK2 (MAPK interacting serine/threonine kinase 2): biochemical pActivity 5.5
- PDPK1 (3-phosphoinositide dependent protein kinase 1): biochemical pActivity 6.1
- PHKG2 (phosphorylase kinase catalytic subunit gamma 2): biochemical pActivity 6.5
- PKN2 (protein kinase N2): biochemical pActivity 6.1
- PLK4 (polo like kinase 4): biochemical pActivity 6.8
- PRKAA1 (protein kinase AMP-activated catalytic subunit alpha 1): biochemical pActivity 6.6
- PRKACA (protein kinase cAMP-activated catalytic subunit alpha): biochemical pActivity 6.7
- PRKCD (protein kinase C delta): biochemical pActivity 6.5
- PRKCZ (protein kinase C zeta): biochemical pActivity 5.5
- PRKD2 (protein kinase D2): biochemical pActivity 5.4
- PRKD3 (protein kinase D3): biochemical pActivity 5.6
- PRKG1 (protein kinase cGMP-dependent 1): biochemical pActivity 6.0
- PRKG2 (protein kinase cGMP-dependent 2): biochemical pActivity 6.0
- PRKX (protein kinase cAMP-dependent X-linked catalytic subunit): biochemical pActivity 7.8
- ROCK1 (Rho associated coiled-coil containing protein kinase 1): biochemical pActivity 7.46
- ROCK2 (Rho associated coiled-coil containing protein kinase 2): biochemical pActivity 8.1
- SGK2 (serum/glucocorticoid regulated kinase 2): biochemical pActivity 5.6
- SLK (STE20 like kinase): biochemical pActivity 5.5
- STK3 (serine/threonine kinase 3): biochemical pActivity 6.2
